Organism: Mus musculus
Source: DIANA-TarBase v9

Targets supported by HITS-CLIP (3):
- Acap1 (ArfGAP with coiled-coil, ankyrin repeat and PH domains 1)
- Mgst2 (microsomal glutathione S-transferase 2)
- Wdsub1 (WD repeat, SAM and U-box domain containing 1)

microRNA: mmu-miR-290b-3p
